Organism: Mus musculus
Source: Enrichr library MGI Mammalian Phenotype Level 4 2024
Set type: genes associated with a phenotype
Resource: http://www.informatics.jax.org/

Genes (10):
- Ada (adenosine deaminase)
- Adamts7 (ADAM metallopeptidase with thrombospondin type 1 motif 7)
- Aqp5 (aquaporin 5)
- Cav1 (caveolin 1, caveolae protein)
- Cby1 (chibby family member 1, beta catenin antagonist)
- Clock (clock circadian regulator)
- Ednra (endothelin receptor type A)
- Sftpb (surfactant associated protein B)
- Tmem132b (transmembrane protein 132B)
- Zscan10 (zinc finger and SCAN domain containing 10)

Set: Decreased Lung Compliance MP:0010896
